Organism: Xenopus tropicalis
Source: Alliance of Genome Resources disease annotations
Evidence codes: IEA electronic annotation

Associated genes (92):
- abce1 (ATP binding cassette subfamily E member 1): marker via orthology, IEA based on ABCE1 (Hsa)
- abcg2 (ATP binding cassette subfamily G member 2 (Junior blood group)): marker via orthology, IEA based on ABCG2 (Hsa)
- acod1 (aconitate decarboxylase 1): marker via orthology, IEA based on ACOD1 (Hsa)
- adam28 (ADAM metallopeptidase domain 28, gene 1): marker via orthology, IEA based on ADAM28 (Hsa)
- adam28.2 (ADAM metallopeptidase domain 28, gene 2): marker via orthology, IEA based on ADAM28 (Hsa)
- adam28.3 (ADAM metallopeptidase domain 28, gene 3): marker via orthology, IEA based on ADAM28 (Hsa)
- adam28.4 (ADAM metallopeptidase domain 28, gene 4): marker via orthology, IEA based on ADAM28 (Hsa)
- afdn (afadin, adherens junction formation factor): marker via orthology, IEA based on AFDN (Hsa)
- amacr (alpha-methylacyl-CoA racemase): marker via orthology, IEA based on AMACR (Hsa)
- apcs.2 (amyloid P component, serum, gene 2): marker via orthology, IEA based on CRP (Hsa)
- apcs.3 (amyloid P component, serum gene 1): marker via orthology, IEA based on CRP (Hsa)
- apex1 (APEX nuclease (multifunctional DNA repair enzyme) 1): marker via orthology, IEA based on APEX1 (Hsa)
- atm (ATM serine/threonine kinase): marker via orthology, IEA based on ATM (Hsa)
- atp7b (ATPase, Cu++ transporting, beta polypeptide): marker via orthology, IEA based on ATP7B (Hsa)
- bcl2l1 (BCL2 like 1): marker via orthology, IEA based on BCL2L1 (Hsa)
- bcl2l10 (BCL2 like 10): marker via orthology, IEA based on BCL2L10 (Hsa)
- bin1 (bridging integrator 1): implicated via orthology, IEA based on BIN1 (Hsa)
- brca1: marker via orthology, IEA based on BRCA1 (Hsa)
- brip1 (BRCA1 interacting DNA helicase 1): marker via orthology, IEA based on BRIP1 (Hsa)
- ca9 (carbonic anhydrase IX): marker via orthology, IEA based on CA9 (Hsa)
- cadm1 (cell adhesion molecule 1): implicated via orthology, IEA based on CADM1 (Hsa)
- casp3.2 (caspase 3, gene 2): marker via orthology, IEA based on CASP3 (Hsa)
- cav1 (caveolin 1): implicated via orthology, IEA based on CAV1 (Hsa)
- cbx7 (chromobox 7): marker via orthology, IEA based on CBX7 (Hsa)
- cd59 (CD59 molecule (CD59 blood group)): marker via orthology, IEA based on CD59 (Hsa)
- cd82 (CD82 molecule): marker via orthology, IEA based on CD82 (Hsa)
- cd9 (CD9 protein): marker via orthology, IEA based on CD9 (Hsa)
- cdc25a (cell division cycle 25A): marker via orthology, IEA based on CDC25A (Hsa)
- cdc25b (cell division cycle 25B): marker via orthology, IEA based on CDC25B (Hsa)
- cdh13 (cadherin 13): implicated via orthology, IEA based on CDH13 (Hsa)
- cdk4 (cyclin-dependent kinase 4): implicated via orthology, IEA based on CDK4 (Hsa)
- crp.1 (C-reactive protein, pentraxin-related, gene 1): marker via orthology, IEA based on CRP (Hsa)
- crp.2 (C-reactive protein, pentraxin-related, gene 2): marker via orthology, IEA based on CRP (Hsa)
- ctcf (CCCTC-binding factor): marker via orthology, IEA based on CTCF (Hsa)
- cxcl12 (C-X-C motif chemokine ligand 12): implicated via orthology, IEA based on CXCL12 (Hsa)
- cyp24a1 (cytochrome P450 family 24 subfamily A member 1): marker via orthology, IEA based on CYP24A1 (Hsa)
- dcn (decorin): implicated via orthology, IEA based on DCN (Hsa)
- ddr1 (discoidin domain receptor tyrosine kinase 1): implicated via orthology, IEA based on DDR1 (Hsa)
- egfr (epidermal growth factor receptor): implicated via orthology, IEA based on EGFR (Hsa) | marker via orthology, IEA based on EGFR (Hsa)
- ep300 (E1A binding protein p300): marker via orthology, IEA based on EP300 (Hsa)
- esr1 (estrogen receptor 1): implicated via orthology, IEA based on ESR1 (Hsa) | marker via orthology, IEA based on ESR1 (Hsa)
- fas (Fas cell surface death receptor): marker via orthology, IEA based on FAS (Hsa)
- fbxo11 (F-box protein 11): implicated via orthology, IEA based on FBXO11 (Hsa)
- fgf2 (fibroblast growth factor 2): marker via orthology, IEA based on FGF2 (Hsa)
- fzd1 (frizzled class receptor 1): marker via orthology, IEA based on FZD1 (Hsa)
- fzd2 (frizzled class receptor 2): marker via orthology, IEA based on FZD2 (Hsa)
- hdac1 (histone deacetylase 1): marker via orthology, IEA based on HDAC1 (Hsa)
- igf2r (insulin like growth factor 2 receptor): marker via orthology, IEA based on IGF2R (Hsa)
- kdm6b (lysine (K)-specific demethylase 6B): marker via orthology, IEA based on KDM6B (Hsa)
- kdr (kinase insert domain receptor): marker via orthology, IEA based on KDR (Hsa)
- kmt2d (lysine methyltransferase 2D): marker via orthology, IEA based on KMT2D (Hsa)
- LOC100485189 (trypsin): marker via orthology, IEA based on KLK6 (Hsa)
- LOC100485347 (trypsin): marker via orthology, IEA based on KLK6 (Hsa)
- LOC100487533 (trypsin): marker via orthology, IEA based on KLK6 (Hsa)
- LOC105946911 (zinc metalloproteinase-disintegrin-like bothrojarin-1): marker via orthology, IEA based on ADAM28 (Hsa)
- LOC116409544 (zinc metalloproteinase-disintegrin-like bothrojarin-1): marker via orthology, IEA based on ADAM28 (Hsa)
- lzts1 (leucine zipper, putative tumor suppressor 1): marker via orthology, IEA based on LZTS1 (Hsa)
- mdc1 (mediator of DNA damage checkpoint 1): marker via orthology, IEA based on MDC1 (Hsa)
- mhc2-dab (major histocompatibility complex, class II, DA beta): implicated via orthology, IEA based on HLA-DRB1 (Hsa)
- mmp14 (matrix metallopeptidase 14): marker via orthology, IEA based on MMP14 (Hsa)
- mre11 (MRE11 homolog, double strand break repair nuclease): marker via orthology, IEA based on MRE11 (Hsa)
- msh2 (mutS homolog 2): marker via orthology, IEA based on MSH2 (Hsa)
- msh6 (mutS homolog 6): marker via orthology, IEA based on MSH6 (Hsa)
- mtus1 (microtubule associated scaffold protein 1): marker via orthology, IEA based on MTUS1 (Hsa)
- ncoa1 (nuclear receptor coactivator 1): marker via orthology, IEA based on NCOA1 (Hsa)
- ncoa3 (nuclear receptor coactivator 3): marker via orthology, IEA based on NCOA3 (Hsa)
- nme2 (NME/NM23 nucleoside diphosphate kinase 2): marker via orthology, IEA based on NME1 (Hsa)
- nqo1 (NAD(P)H dehydrogenase, quinone 1): implicated via orthology, IEA based on NQO2 (Hsa)
- parl (presenilin associated, rhomboid-like): marker via orthology, IEA based on PARL (Hsa)
- pdgfra (platelet derived growth factor receptor alpha): marker via orthology, IEA based on PDGFRA (Hsa)
- pdgfrb (platelet-derived growth factor receptor, beta polypeptide): marker via orthology, IEA based on PDGFRB (Hsa)
- plcg1 (phospholipase C gamma 1): marker via orthology, IEA based on PLCG1 (Hsa)
- plk1 (polo like kinase 1): marker via orthology, IEA based on PLK1 (Hsa)
- plk3 (polo-like kinase 3): marker via orthology, IEA based on PLK3 (Hsa)
- pole (polymerase (DNA directed), epsilon, catalytic subunit): implicated via orthology, IEA based on POL2 (Sce)
- prss8 (serine protease 8): marker via orthology, IEA based on PRSS8 (Hsa)
- rhoa.2 (ras homolog gene family, member A, gene 2): implicated via orthology, IEA based on RHOA (Hsa)
- rhoc (ras homolog family member C): implicated via orthology, IEA based on RHOA (Hsa)
- rrm2.2 (ribonucleotide reductase M2, gene 2): marker via orthology, IEA based on RRM2 (Hsa)
- smad2 (SMAD family member 2): marker via orthology, IEA based on SMAD2 (Hsa)
- snw1 (SNW domain containing 1): marker via orthology, IEA based on SNW1 (Hsa)
- sox4 (SRY-box 4): marker via orthology, IEA based on SOX4 (Hsa)
- srd5a1 (steroid-5-alpha-reductase, alpha polypeptide 1 (3-oxo-5 alpha-steroid delta 4-dehydrogenase alpha 1)): marker via orthology, IEA based on SRD5A1 (Hsa)
- srd5a2 (steroid 5 alpha-reductase 2): marker via orthology, IEA based on SRD5A2 (Hsa)
- stat1 (signal transducer and activator of transcription 1): implicated via orthology, IEA based on STAT1 (Hsa)
- stk11 (serine/threonine kinase 11): marker via orthology, IEA based on STK11 (Hsa)
- thoc5 (THO complex 5): implicated via orthology, IEA based on THOC5 (Hsa)
- thrb (thyroid hormone receptor, beta): implicated via orthology, IEA based on THRB (Hsa)
- timp3 (TIMP metallopeptidase inhibitor 3): marker via orthology, IEA based on TIMP3 (Hsa) | implicated via orthology, IEA based on TIMP3 (Hsa)
- twist1 (twist family bHLH transcription factor 1): implicated via orthology, IEA based on TWIST1 (Hsa)
- wnt2 (Wnt family member 2): implicated via orthology, IEA based on WNT2 (Hsa)
- zfhx3 (zinc finger homeobox 3): marker via orthology, IEA based on ZFHX3 (Hsa)

Further genes annotated to more specific terms (127):
- ubr5 (ubiquitin protein ligase E3 component n-recognin 5)
- prkca (protein kinase C, alpha)
- vegfb (vascular endothelial growth factor B)
- adgrb1 (adhesion G protein-coupled receptor B1)
- akr1c2 (aldo-keto reductase family 1, member C2)
- LOC116408900 (progesterone receptor-like)
- jup (junction plakoglobin)
- LOC100496716 (interleukin-18)
- tert (telomerase reverse transcriptase)
- ccnd2 (cyclin D2)
- muc1 (mucin 1, cell surface associated)
- erbb2 (erb-b2 receptor tyrosine kinase 2)
- kdrl (kinase insert domain receptor like)
- tmbim6 (transmembrane BAX inhibitor motif containing 6)
- mmp13l (matrix metallopeptidase 13 (collagenase 3) like)
- LOC116406435 (aldo-keto reductase family 1 member C15-like)
- wif1 (WNT inhibitory factor 1)
- hsd17b1 (hydroxysteroid (17-beta) dehydrogenase 1)
- pten (phosphatase and tensin homolog)
- socs1 (suppressor of cytokine signaling 1)
- brms1 (BRMS1, transcriptional repressor and anoikis regulator)
- areg (Amphiregulin)
- fhit (fragile histidine triad)
- ptges (prostaglandin E synthase)
- mmp9.2 (matrix metallopeptidase 9 gene 2)
- plk4 (polo like kinase 4)
- cdkn1a (cyclin-dependent kinase inhibitor 1A)
- clu (clusterin)
- bcl2 (B-cell CLL/lymphoma 2)
- anxa1 (annexin A1 gene 1)
- faslg (Fas ligand)
- ksr1 (kinase suppressor of ras 1)
- ctnnb1 (catenin beta 1)
- casp6 (caspase 6)
- fgfr2 (fibroblast growth factor receptor 2)
- nefl (neurofilament light chain)
- tp53 (tumor protein p53)
- crkl (v-crk avian sarcoma virus CT10 oncogene homolog-like)
- birc5 (baculoviral IAP repeat containing 5)
- anxa2 (annexin A2)
- stat5b (signal transducer and activator of transcription 5B)
- timp4 (TIMP metallopeptidase inhibitor 4)
- fgfr3 (fibroblast growth factor receptor 3 (achondroplasia, thanatophoric dwarfism))
- st14 (suppression of tumorigenicity 14)
- ccn6 (cellular communication network factor 6)
- timp2 (TIMP metallopeptidase inhibitor 2)
- il18 (interleukin 18 gene 1)
- cat (catalase, gene 1)
- anxa1.3 (annexin A1 gene 3)
- cdh3 (cadherin 3)
- LOC100496615 (sialic acid-binding lectin)
- cat.3 (catalase, gene 3)
- akr1c3 (aldo-keto reductase family 1, member C3)
- inha (inhibin subunit alpha)
- rictor (RPTOR independent companion of MTOR, complex 2)
- fosl1 (FOS-like antigen 1)
- prkci (protein kinase C iota)
- tff3 (trefoil factor 3, gene 1)
- kiss1 (kisspeptin)
- ar (androgen receptor)
- ebag9 (estrogen receptor binding site associated, antigen, 9)
- runx3 (RUNX family transcription factor 3)
- mmp2 (matrix metallopeptidase 2)
- src (SRC proto-oncogene, non-receptor tyrosine kinase)
- akr1c4 (aldo-keto reductase family 1, member C4)
- xrcc1 (X-ray repair complementing defective repair in Chinese hamster cells 1)
- map2k4 (mitogen-activated protein kinase kinase 4)
- socs3 (suppressor of cytokine signaling 3)
- mxi1 (MAX interactor 1, dimerization protein)
- bnip3 (BCL2/adenovirus E1B 19kDa interacting protein 3)
- aurka (aurora kinase A)
- kit (KIT proto-oncogene receptor tyrosine kinase)
- tymp (thymidine phosphorylase)
- cd44 (CD44 molecule (IN blood group))
- dlg1 (discs, large homolog 1)
- phb1 (prohibitin 1)
- arpc2 (actin related protein 2/3 complex subunit 2)
- tp73 (tumor protein p73)
- met (MET proto-oncogene, receptor tyrosine kinase)
- LOC101733893 (prostaglandin-E(2) 9-reductase-like)
- ccne1 (cyclin E1)
- ptk2 (protein tyrosine kinase 2)
- XB5802829 (amphinase-4-like)
- foxc1 (forkhead box C1)
- ntrk3 (neurotrophic receptor tyrosine kinase 3)
- csnk1e (casein kinase 1 epsilon)
- LOC100494522 (aldo-keto reductase family 1 member C1 homolog)
- fgd1 (FYVE, RhoGEF and PH domain containing 1)
- socs2 (suppressor of cytokine signaling 2)
- xiap (X-linked inhibitor of apoptosis)
- rb1 (retinoblastoma 1)
- mthfr (methylenetetrahydrofolate reductase (NAD(P)H))
- pgr (progesterone receptor)
- erbb4 (erb-b2 receptor tyrosine kinase 4)
- notch4 (notch 4)
- cdh1 (cadherin 1, type 1)
- pak2 (p21 protein (Cdc42/Rac)-activated kinase 2)
- erbb3 (erb-b2 receptor tyrosine kinase 3)
- hif1a (hypoxia inducible factor 1 subunit alpha)
- bsg (basigin (Ok blood group))
- top2a (DNA topoisomerase II alpha)
- ccnd1 (cyclin D1)
- tnf (tumor necrosis factor)
- pcna (proliferating cell nuclear antigen)
- ptgs2 (prostaglandin-endoperoxide synthase 2)
- mier3 (mesoderm induction early response 1, family member 3)
- brca2 (BRCA2, DNA repair associated)
- ccl5 (chemokine (C-C motif) ligand 5)
- hoxb7 (homeobox B7)
- vegfa (vascular endothelial growth factor A)
- LOC734139 (novel aldo-keto reductase family 1 c (akr1c) protein)
- rela (RELA proto-oncogene, NF-kB subunit)
- mlh1 (mutL homolog 1)
- cd40lg (CD40 ligand (TNF superfamily, member 5, hyper-IgM syndrome))
- LOC116409681 (aldo-keto reductase family 1 member C15-like)
- akt1 (AKT serine/threonine kinase 1)
- cat.2 (catalase, gene 2)
- ctnna1 (catenin alpha 1)
- cdkn2b (cyclin-dependent kinase inhibitor 2B)
- cyp1b1 (cytochrome P450 family 1 subfamily B member 1)
- bcar1 (BCAR1, Cas family scaffold protein)
- XB5895996 (provisional ortholog of carbonyl reductase 1)
- rad50 (RAD50 homolog, double strand break repair protein)
- slco1b3 (solute carrier organic anion transporter family member 1B3)
- ezh2 (enhancer of zeste 2 polycomb repressive complex 2 subunit)
- cd40 (CD40 molecule, TNF receptor superfamily member 5)
- tnfrsf10b (tumor necrosis factor receptor superfamily member 10b)

Disease: breast carcinoma
A breast cancer that has material basis in abnormally proliferating cells derives from epithelial cells.
Identifier: DOID:3459
Synonyms: breast carcinomas; carcinoma of breast; human mammary carcinoma; human mammary carcinomas; mammary carcinoma
Parent terms: is a breast cancer; is a carcinoma
Child terms with annotated genes: breast lobular carcinoma (10); breast ductal carcinoma (63); breast adenocarcinoma (12); breast metaplastic carcinoma (1); Ehrlich tumor carcinoma (2); female breast carcinoma (1); sporadic breast cancer (5); breast carcinoma in situ (58)
